GO term: high-affinity L-glutamate transmembrane transporter activity
Species: Rattus norvegicus
Database: Gene Ontology annotations
Description: Enables the transfer of glutamate from one side of a membrane to the other. In high-affinity transport the transporter is able to bind the solute even if it is only present at very low concentrations.
Identifier: GO:0005314
Parent terms: is a L-glutamate transmembrane transporter activity; is a glutamate:sodium symporter activity
Aspect: molecular function
Evidence codes: IDA direct assay; IMP mutant phenotype; ISO sequence orthology; ISS sequence or structural similarity; TAS traceable author statement

Genes annotated directly (4):
- Slc1a3 (solute carrier family 1 member 3): enables, IMP PMID:10899959; IMP PMID:1279699; ISS; ISO
- Slc1a1 (solute carrier family 1 member 1): enables, ISS; ISO
- Slc1a6 (solute carrier family 1 member 6): enables, IDA PMID:26690923
- Slc1a2 (solute carrier family 1 member 2): enables, IMP PMID:10899959; TAS PMID:11896154; IDA PMID:1448170; ISO
